Disease: inclusion body myopathy with Paget disease of bone and frontotemporal dementia
Species: Mus musculus
Database: Alliance of Genome Resources disease annotations
Description: A syndrome that is characterized by progressive proximal muscle weakness, steolytic bone lesions consistent with Paget disease, and frontotemporal dementia and has material basis in mutation in the valosin containing protein.
Identifier: DOID:0050881
Synonyms: IBMPFD; INCLUSION BODY MYOPATHY WITH EARLY-ONSET PAGET DISEASE AND FRONTOTEMPORAL DEMENTIA; inclusion body myopathy with early-onset Paget disease of bone and-or frontotemporal dementia; inclusion body myopathy with Paget's disease of bone and frontotemporal dementia; Inclusion Body Myopathy with Paget Disease of Bone and-or Frontotemporal Dementia; Lower Motor Neuron Degeneration With Paget-Like Bone Disease
Parent terms: is a limb-girdle muscular dystrophy; is a syndrome; is a inclusion body myositis; is a Paget disease of bone; is a frontotemporal dementia
Child terms with annotated genes: inclusion body myopathy and brain white matter abnormalities (1); inclusion body myopathy with early-onset Paget disease of bone with or without frontotemporal dementia 2 (1); inclusion body myopathy with early-onset Paget disease of bone with or without frontotemporal dementia 1 (1); inclusion body myopathy with early-onset Paget disease of bone with or without frontotemporal dementia 3 (4)
Evidence codes: IEA electronic annotation; TAS traceable author statement

Associated genes (7):
- Egf (epidermal growth factor): marker via orthology, IEA based on EGF (Hsa)
- Hnrnpa1 (heterogeneous nuclear ribonucleoprotein A1): implicated via orthology, IEA based on HNRNPA1 (Hsa), Hrb98DE (Dme)
- Hnrnpa2b1 (heterogeneous nuclear ribonucleoprotein A2/B1): implicated via orthology, IEA based on HNRNPA2B1 (Hsa), Hrb98DE (Dme)
- Hnrnpa3 (heterogeneous nuclear ribonucleoprotein A3): implicated via orthology, IEA based on Hrb98DE (Dme)
- Psmc5 (protease (prosome, macropain) 26S subunit, ATPase 5): implicated via orthology, IEA based on RPT6 (Sce)
- Tnf (tumor necrosis factor): marker via orthology, IEA based on TNF (Hsa)
- Vcp (valosin containing protein): implicated, TAS (Vcp<tm1Itl>) PMID:23029473; TAS (Vcp<tm1Itl>) PMID:19713307 | implicated via orthology, IEA based on CDC48 (Sce), TER94 (Dme), VCP (Hsa)

Further genes annotated to more specific terms (4):
Msi2, Hnrnpab, Msi1, Anxa11
